# Madelung disease

Organism: Homo sapiens
Source: Enrichr library Rare Diseases AutoRIF Gene Lists
Set type: genes associated with a disease
Resource: https://amp.pharm.mssm.edu/geneshot/

Genes (59):
TARS1, PNP, BID, ICAM1, MFN2, STX16, MBP, STAM, PDC, HSD11B2, RHO, MAL, APLN, MOS, TG, AKT1, GNAS, PALM, RB1, MARCO, BCR, UCP1, MOK, PLAT, UBC,
TNF, MEN1, PRKN, NOS2, MED1, HBA1, SRY, CD34, PTEN, POLE, CAST, APLNR, PGC, FOSB, PAM, TSPO, APOB, REN, ROCK1, LIPE, FOS, MTOR, PTPRC, SLC2A4, RHOA,
CRP, LDLR, COIL, SHOX, MT-ND6, HMGA2, LAT, POMC, PTH
